Organism: Rattus norvegicus
Source: miEAA, GO Annotations indirect mature

microRNAs (2):
- rno-miR-124-3p
- rno-miR-29b-3p

microRNA set: myoblast fusion (GO:0007520)
